Organism: Macaca mulatta
Source: Gene Ontology annotations
Aspect: cellular component
Evidence codes: IBA biological aspect of ancestor; IEA electronic annotation

Genes annotated directly (2):
- RAMAC (RNA guanine-7 methyltransferase activating subunit): part of, IEA; IBA
- RNMT (RNA guanine-7 methyltransferase): part of, IEA

GO term: mRNA capping enzyme complex
A protein complex that consists of an RNA 5' triphosphatase and a guanyl transferase (Cet1p and Ceg1p in S. cerevisiae; Pct1 and Ceg1 in S. pombe) and is involved in mRNA capping.
Identifier: GO:0031533
Parent terms: is a nuclear protein-containing complex
